# GO0051918 negative regulation of fibrinolysis

Organism: Mus musculus
Source: miEAA, miRWalk GO mature

microRNAs (1):
mmu-let-7b-5p
